Gene set: pdgfrb
Species: Homo sapiens
Database: Harmonizome dataset GeneRIF Biological Term Annotations
Description: platelet-derived growth factor receptor, beta polypeptide. This gene encodes a cell surface tyrosine kinase receptor for members of the platelet-derived growth factor family. These growth factors are mitogens for cells of mesenchymal origin. The identity of the growth factor bound to a receptor monomer determines whether the functional receptor is a homodimer or a heterodimer, composed of both platelet-derived growth factor receptor alpha and beta polypeptides. This gene is flanked on chromosome 5 by the genes for granulocyte-macrophage colony-stimulating factor and macrophage-colony stimulating factor receptor; all three genes may be implicated in the 5-q syndrome. A translocation between chromosomes 5 and 12, that fuses this gene to that of the translocation, ETV6, leukemia gene, results in chronic myeloproliferative disorder with eosinophilia. [provided by RefSeq, Jul 2008] (NCBI Entrez Gene Database, 5159)
Set type: biological term
Association: gene-biological term associations from literature-supported statements describing functions of genes
Measurement: association by literature curation

Genes (31):
- FLT1 (fms related receptor tyrosine kinase 1)
- SLC20A2 (solute carrier family 20 member 2)
- ALK (ALK receptor tyrosine kinase)
- VEGFA (vascular endothelial growth factor A)
- DTD1 (D-aminoacyl-tRNA deacylase 1)
- FGFR1 (fibroblast growth factor receptor 1)
- PROX1 (prospero homeobox 1)
- PDGFRB (platelet derived growth factor receptor beta)
- RNF213 (ring finger protein 213)
- F3 (coagulation factor III, tissue factor)
- ABL1 (ABL proto-oncogene 1, non-receptor tyrosine kinase)
- FLT4 (fms related receptor tyrosine kinase 4)
- PDGFA (platelet derived growth factor subunit A)
- TP73 (tumor protein p73)
- FGF2 (fibroblast growth factor 2)
- WT1 (WT1 transcription factor)
- KDR (kinase insert domain receptor)
- CCDC88C (coiled-coil and HOOK domain protein 88C)
- FGFR2 (fibroblast growth factor receptor 2)
- PDGFRA (platelet derived growth factor receptor alpha)
- PRKG2 (protein kinase cGMP-dependent 2)
- PTPRG (protein tyrosine phosphatase receptor type G)
- SPECC1 (sperm antigen with calponin homology and coiled-coil domains 1)
- KIT (KIT proto-oncogene, receptor tyrosine kinase)
- TIMP2 (TIMP metallopeptidase inhibitor 2)
- PDGFB (platelet derived growth factor subunit B)
- ETV6 (ETS variant transcription factor 6)
- MMP3 (matrix metallopeptidase 3)
- NPM1 (nucleophosmin 1)
- KANK1 (KN motif and ankyrin repeat domains 1)
- TP53 (tumor protein p53)
